# exonuclease activity

Organism: Gallus gallus
Source: Gene Ontology annotations
Aspect: molecular function
Evidence codes: IBA biological aspect of ancestor; IEA electronic annotation

Catalysis of the hydrolysis of ester linkages within nucleic acids by removing nucleotide residues from the 3' or 5' end.

Genes annotated directly: enables, IEA; IBA (5):
- REXO1 (RNA exonuclease 1 homolog)
- REXO4 (REX4 homolog, 3'-5' exonuclease)
- ISG20L2 (interferon stimulated exonuclease gene 20kDa-like 2)
- AEN (apoptosis enhancing nuclease)
- REXO5 (RNA exonuclease 5)

Genes annotated directly: enables, IEA (5):
PDE12, XRN2, ENPP1, XRN1, WRN

Further genes annotated to more specific terms (54):
CNOT8, NME7, ZC3H12A, POLRMT, DCLRE1C, PAN3, CNOT6L, TOE1, CNOT1, ENPP3, EXD1, POLG, REXO2, FEN1, TATDN1, APLF, CNOT7, ENPP2, FAN1, DIS3L2, MRE11, ERI2, RAD9B, PARN, EXD3,
SUPV3L1, DCLRE1B, DCP2, PLD4, ERI1, RAD50, USB1, DCLRE1A, EXOSC10, A0A8V0WZG9, DIS3, MGME1, RAD9A, NOCT, ERI3, DIS3L, EXO1, CPSF3, PNLDC1, EXD2, PNPT1, CNOT6, NME5, PAN2, MYG1,
NME8, PLD3, EXOG, POLE

Identifier: GO:0004527
Parent terms: is a nuclease activity; is a hydrolase activity, acting on ester bonds
Child terms with annotated genes: phosphodiesterase I activity (4); DNA exonuclease activity (19); RNA exonuclease activity (35); 3'-5' exonuclease activity (44); 5'-3' exonuclease activity (14)
